microcephaly and chorioretinopathy 2
Rattus norvegicus, Rat Genome Database disease ontology annotations

A syndrome that is characterized by delayed psychomotor development, visual impairment, and short stature and has material basis in homozygous mutation in the PLK4 gene.

Identifier: DOID:0080106
Synonyms: MCCRP2; Microcephaly and Chorioretinopathy, Autosomal Recessive, 2
Parent terms: is a autosomal recessive disease; is a Microcephaly and Chorioretinopathy
Evidence codes: ISO sequence orthology

Genes annotated directly (1):
- Plk4 (polo-like kinase 4): ISO from OMIM; ISO from ClinVar PMID:25320347
